Organism: Mus musculus
Source: PTMsigDB
Category: disease-associated sites curated by PhosphoSitePlus

Proteins with sites that go up (4):
- Mapk1 (mitogen-activated protein kinase 1): T183 up; Y185 up; PMID 19934324
- Mapk3 (mitogen-activated protein kinase 3): T203 up; Y205 up; PMID 19934324
- Pdpk1 (3-phosphoinositide dependent protein kinase 1): S244 up; PMID 19934324
- Stat3 (signal transducer and activator of transcription 3): Y705 up; PMID 19934324

Proteins with sites that go down (1):
- Ctnnb1 (catenin beta 1): S45 down; PMID 31934197

Signature: cancer squamous cell carcinoma
